Organism: Homo sapiens
Source: Probes & Drugs

Targets (9):
- PRKAR1A (protein kinase cAMP-dependent type I regulatory subunit alpha): inhibitor; biochemical pActivity 6.71
- PRKACB (protein kinase cAMP-activated catalytic subunit beta): inhibitor; biochemical pActivity 6.71
- PRKAR2B (protein kinase cAMP-dependent type II regulatory subunit beta): inhibitor; biochemical pActivity 6.71
- PRKAR2A (protein kinase cAMP-dependent type II regulatory subunit alpha): inhibitor; biochemical pActivity 6.71
- PRKACG (protein kinase cAMP-activated catalytic subunit gamma): inhibitor; biochemical pActivity 6.71
- AURKB (aurora kinase B): inhibitor; biochemical pActivity 8.55
- STK33 (serine/threonine kinase 33): inhibitor; biochemical pActivity 8.15
- PRKAR1B (protein kinase cAMP-dependent type I regulatory subunit beta): inhibitor; biochemical pActivity 6.71
- PRKACA (protein kinase cAMP-activated catalytic subunit alpha): inhibitor; biochemical pActivity 6.71

Compound: PMID21742770C1
